Organism: Homo sapiens
Source: ChEA3 tissue library, endocrine glands
Content: genes co-expressed with the factor in samples of this tissue

Co-expressed genes (300):
SCYL3, HEPACAM, GPM6A, ZNF302, NCALD, KAT7, AC006509.7, CACNA1A, DPP6, BTN3A2, PPM1K, USP8, LCMT2, RASGEF1B, CLDN11, LRRC69, PDGFA, DNMT3A, LPAR4, PLAG1, ANKS1B, RP11-38O23.4, AC000367.1, NEUROD2, SCIN,
GMFB, PLEKHA3, GFOD1, APOOL, RPSAP48, ZNF688, MYADML, MARCHF6, FGF23, HS3ST1, ZNG1E, SHOX, DIS3L, KCNJ3, PRRT2, MIXL1, NPM1P40, RP11-113I24.1, KLLN, PHACTR1, PRRG3, VRK3, CARMIL1, SLC25A48, GDPGP1,
TNFSF13B, PPM1N, NMD3, PCDHGA10, RBM22P2, SINHCAFP3, CTD-2521M24.4, FAM124A, KCNJ15, MIX23, HNRNPA1P54, NKX3-1, ANKRD1, EFNA5, MTHFD2P1, MSR1, UBE2N, METTL2A, MORN3, GPR85, LYPD4, SIX3, ST8SIA1, MOGAT3, TTC39C,
ATAD3C, RBFOX3, UBTFL11, RP11-628J14.1, STK31, HIF3A, PGBD4, CFAP251, NOVA1, SPATA4, RPS6KA6, GBP1P1, PAN3, KNL1, RP3-499B10.3, HMGN1P14, ARID3A, SRGAP1, PLD5, BTBD7P1, RNF152, MAFF, KLRK1, MED19, EEF1A1P31,
SEPTIN12, BMPR1B, RP5-928E24.4, CYP2C19, HNF4A, RP11-484L7.1, PTGR3, CDIN1, SLC3A1, MARVELD2, SENP5, ARID5B, UBE2D4, PDCD4, WIPF3, FAM221A, CEP43, B3GAT2, BUB1B, SLITRK2, RP11-680E19.1, MARCKSL1P2, ME2, COMMD4, PCDHB1,
NABP1, KCNJ2, DDX4, PRXL2C, BUB3P1, AC073055.2, RP11-694O4.1, NOG, SCGB2A2, RP11-44M6.3, ESRRB, RP11-43P5.1, RAD54L2, RNF168, AC005086.2, LMOD3, SYT14, ZBTB8A, PDZD7, CHST5, FOXP1, ZNF121, SP110, TCL1B, RPL23AP15,
ARHGEF26, LIPH, RP1-34L19.1, APOBEC3D, TTC17, MYO15A, RP11-93O17.2, AFMID, CD47, BACH2, RP13-93L13.2, GPALPP1, RAD52, NDUFV3, SLC60A1, ZNF268, BTBD9, ZNF333, ZNF383, SLITRK5, CRB1, RP11-324H7.1, DPPA3, BCDIN3D, SCLY,
DPPA4, FANCD2, ZBTB8B, LIN52, DNAJB5P1, RPGRIP1, ADAMTS4, B3GNT7, GRM3, NTNG1, SSH1, DNAH3, EMP2, RAB12, SLC30A4, GJD2, SOX11, CELF4, LLNLF-187D8.1, FZD7, TEX11, GP2, GPR83, NEUROD1, RP11-354K4.1,
INPP5B, STMP1, SLC35E3, SLC2A4, CHST12, SCN11A, CNKSR2, PCDH9, SENP2, RPL12P13, RP11-462B18.1, AXL, BEND2, ADD2, CNDP1, SCRG1, ZNG1C, KCNH6, MYOG, CNTLN, RP11-473P24.2, PARD6B, NR6A1, INPP5F, DCD,
C5orf63, ERCC4, DAW1, ITPRIPL1, MRPS23, RRN3P3, CRIPT, ZNF570, NOX4, AC008686.1, DAAM1, RP11-111M22.2, ZNF3, NEDD4L, MACC1, CNOT9, CACNA1D, CPEB1, SLC7A14, SPG7, BCL11A, FGF8, RHOXF2, TPH1, MLANA,
SLC25A45, KCNMB1, MAST4, RP11-617J18.1, TFAP4, IGHVII-30-43, RP11-312J18.5, BUB1, IL1RAPL1, AL353898.1, POU5F1, ZNF556, SPIB, SLC60A2P1, AC111200.2, ZC3H8, CTC-281F24.3, C10orf67, FFAR2, ARHGAP42P5, RP11-229P13.2, EYA1, LIN28A, SENP7, EML6,
MARVELD3, KHDC3L, MORC2, IL10, RNF122, RSKR, PINLYP, CCDC170, LRRC57, LRTM1, RP11-339B9.1, IL5RA, DLX6, ZNF320, GPR35, ZNF713, VLDLR, ACVR2B, C16orf54, ZNF788P, ATP5F1EP2, HS3ST3B1, MTND4P6, ONECUT3, CMC2

Transcription factor: ZNF26 (zinc finger protein 26)
